Organism: Drosophila melanogaster
Source: Alliance of Genome Resources curated wild-type expression

Genes expressed here (2):
- Or67c (Odorant receptor 67c): (adult stage, in situ reporter) PMID:16139208; (adult stage, in situ reporter) PMID:24334704; 2 more
- rn (rotund): (adult stage, in situ reporter) PMID:24268416

Structure: adult olfactory receptor neuron Or67c
Adult olfactory receptor neuron (ORN) that expresses Or67c (Benton et al., 2025). Its dendrite transduces signals from antennal basiconic sensillum ab7 and it responds to ethyl lactate and alcohols (Benton et al., 2025). Its axon innervates antennal lobe glomerulus VC4, bilaterally (Benton et al., 2025). It develops from an Nba precursor (Benton et al., 2025). There are around 11-14 of these cells on each side (Grabe et al., 2016; Benton et al., 2025).
Identifier: FBbt:00067027
Synonyms: adult ORN Or67c; odorant receptor neuron Or67c; ORN (Or67c); ORN ab7B; ORN_VC4
Parent terms: is a antennal olfactory receptor neuron of basiconic sensillum; is a bilateral antennal lobe receptor neuron
